# Intestinal absorption

Organism: Rattus norvegicus
Source: Reactome, Enrichment Map gene sets
Note: members projected from human orthologs

Genes (4):
- Slc2a5 (solute carrier family 2 member 5)
- Slc5a1 (solute carrier family 5 member 1)
- Npc1l1 (NPC1 like intracellular cholesterol transporter 1)
- Slc2a2 (solute carrier family 2 member 2)

Identifier: 10184859
